# H2R.ppp

Organism: Caenorhabditis elegans
Source: Alliance of Genome Resources curated wild-type expression

post-embryonic cell of pedigree H2R.ppp

Genes expressed here (2):
- lin-42 (PAS domain-containing protein;Period protein homolog lin-42): (Nematoda Life Stage, in situ reporter) PMID:10550049
- lon-3 (Cuticle collagen lon-3): (Nematoda Life Stage, in situ reporter) PMID:12019225

Identifier: WBbt:0007159
Parent terms: is a post-embryonic cell
